fatty acid amide hydrolase activity
Dictyostelium discoideum, Gene Ontology annotations

Catalysis of the hydrolysis of a fatty acid amide to yield a fatty acid.

Identifier: GO:0017064
Parent terms: is a hydrolase activity, acting on carbon-nitrogen (but not peptide) bonds, in linear amides
Aspect: molecular function
Evidence codes: IDA direct assay

Genes annotated directly (1):
- DDB_G0275967 (amidase family protein): enables, IDA PMID:22730904
